Organism: Xenopus laevis
Source: Alliance of Genome Resources disease annotations
Evidence codes: IEA electronic annotation

Associated genes (16):
- cdkn2b.S (cyclin-dependent kinase inhibitor 2B S homeolog): implicated via orthology, IEA based on CDKN2B (Hsa)
- kmt2e.S (lysine (K)-specific methyltransferase 2E S homeolog): marker via orthology, IEA based on KMT2E (Hsa)
- rara.S (retinoic acid receptor alpha S homeolog): implicated via orthology, IEA based on RARA (Hsa)
- ncam1.L (neural cell adhesion molecule 1 L homeolog): marker via orthology, IEA based on NCAM1 (Hsa)
- zbtb16.L (zinc finger and BTB domain containing 16 L homeolog): implicated via orthology, IEA based on ZBTB16 (Hsa)
- myc.L (MYC proto-oncogene, bHLH transcription factor L homeolog): marker via orthology, IEA based on MYC (Hsa) | implicated via orthology, IEA based on MYC (Hsa)
- rara.L (retinoic acid receptor alpha L homeolog): implicated via orthology, IEA based on RARA (Hsa)
- cdkn2b.L (cyclin-dependent kinase inhibitor 2B L homeolog): implicated via orthology, IEA based on CDKN2B (Hsa)
- gstt1.L (glutathione S-transferase theta 1 L homeolog): implicated via orthology, IEA based on GSTT1 (Hsa)
- zbtb16.S (zinc finger and BTB domain containing 16 S homeolog): implicated via orthology, IEA based on ZBTB16 (Hsa)
- myc.S (MYC proto-oncogene, bHLH transcription factor S homeolog): marker via orthology, IEA based on MYC (Hsa) | implicated via orthology, IEA based on MYC (Hsa)
- kmt2e.L (lysine (K)-specific methyltransferase 2E L homeolog): marker via orthology, IEA based on KMT2E (Hsa)
- ncam1.S (neural cell adhesion molecule 1 S homeolog): marker via orthology, IEA based on NCAM1 (Hsa)
- f3.L (coagulation factor III (thromboplastin, tissue factor) L homeolog): marker via orthology, IEA based on F3 (Hsa)
- plat.L (plasminogen activator, tissue L homeolog): marker via orthology, IEA based on PLAT (Hsa)
- f3.S (coagulation factor III (thromboplastin, tissue factor) S homeolog): marker via orthology, IEA based on F3 (Hsa)

Disease: acute promyelocytic leukemia
An acute myeloid leukemia characterized by accumulation of promyelocytes in the bone marrow and by a translocation between chromosomes 15 and 17.
Identifier: DOID:0060318
Synonyms: acute myeloblastic leukaemia type 3; acute myeloblastic leukemia type 3; acute myeloid leukaemia M3; acute myeloid leukemia, M3; acute promyelocytic leukaemia; acute promyelocytic leukemias
Parent terms: is a acute myeloid leukemia
